# CD96

Organism: Homo sapiens
Source: miEAA, miRTarBase mature

microRNAs (16):
hsa-miR-6848-3p hsa-miR-6843-3p hsa-miR-1976 hsa-miR-6821-3p hsa-miR-4252 hsa-miR-6778-3p hsa-miR-640 hsa-miR-1234-3p hsa-miR-6807-5p hsa-miR-1224-3p hsa-miR-7107-5p hsa-miR-335-5p hsa-miR-6790-3p hsa-miR-378a-5p hsa-miR-186-3p hsa-miR-150-5p
